# Nup93-1 (Nucleoporin 93kD-1)

Organism: Drosophila melanogaster
Source: ChIP-Atlas target genes
Method: ChIP-seq peaks within 1 kb of the transcription start site, averaged over public experiments; at most 1,000 genes are listed

Genes ranked by mean peak score (568):
ORY, CG6638, CG43078, Tlk, Rala, CG42724, CG10286, CG10492, Ppa, nero, CG1910, loaf, D19B, CG43293, Ptp99A, Teh1, par-1, mei-W68, mld, baf, Cka, Gdi, D19A, CG7386, Zmynd8,
Klp64D, Cyt-c1, skd, Mekk1, CG43711, tral, sti, fwd, Pino, cg, Vha16-1, Naus, fsd, Pex13, Gdh, CG7518, CG44194, CG17327, zf30C, jagn, CG2082, Debcl, Nup153, CG9784, bowl,
tsh, CG17292, Kr-h1, TM4SF, mrt, nej, galectin, conv, Vti1b, Vha100-2, Sps1, ClpX, Rab11, Vsx1, jing, otp, Dfd, gro, vkg, cv-2, lbe, dnt, l(3)psg2, RpS17, MTF-1,
Hsp70Ba, eyg, capt, Tango14, Vsx2, abd-A, B-H1, LanA, bi, wg, eIF3l, Nrx-IV, CG14657, Bub1, Nin, ap, unc-4, ems, CG9547, a, CG6154, Ald1, oc, COX7AL2, CG8036,
L, mRpS16, vg, cad, mus312, mrva, CG42307, mam, grn, cnc, Doc2, robo2, CG13891, mab-21, caup, noc, CG42395, SK, CG12581, alpha-Man-IIb, H15, inv, Diap1, Cdc42, ss,
pnt, CtBP, mid, Lim1, Sox21b, tin, rib, Ptx1, Dr, vvl, nclb, CG30016, CG30015, slp1, Col4a1, RyR, Doc3, CG11791, C15, toy, bab2, kek1, Doc1, bru2, gsb,
btd, nub, Ubi-p63E, Der-1, KP78b, KP78a, opa, SoxN, wech, D2hgdh, sens-2, Edg84A, CG33298, Rab7, Muc30E, Epp, Psc, alc, CG8788, CG44286, tup, retn, daw, CG32812, elB,
grh, CG3036, CG17698, en, CG33229, pdm3, ZnT41F, Ste12DOR, RpS28a, Mgat2, Axn, Tctp, SdhC, E5, Gmap, lbl, tey, Usp1, SteXh:CG42398, Zip71B, Poxm, beat-IIIc, Dsp1, CG4497, drm,
Pp1-Y1, orb2, CG43783, mirr, Hmx, so, knrl, Optix, disco-r, OdsH, agt, dac, Nepl8, salm, Bicra, emc, apt, lola, kn, lab, HGTX, CG9338, p, trh, Scr,
disco, B-H2, twi, CkIIbeta, Sp1, repo, Tm1, CG45218, exex, pum, erm, cpo, CG1146, Act5C, Abd-B, brat, Cyt-b5-r, CG17928, caly, ana, Lipt1, CG44242, CG42837, Gsc, blow,
Drgx, bs, Jheh2, Su(z)2, hth, srp, kl-5, CG8635, sr, aux, dco, bnl, Brd7-9, sbb, CG14502, slp2, D, caps, Reg-2, salr, mthl14, Obp99b, E(bx), scro, klu,
ps, CG14692, jim, RhoGEF2, Hsp70Bb, CycE, pdm2, Sxl, CG2201, corto, pb, PAN3, osa, Pxt, run, mRpS31, hzg, Timp, sick, eve, Hsp70Bc, Prx2, fd96Cb, AdamTS-A, Pms2,
bin, CG11883, vari, Hsp70Bbb, CG9328, IP3K1, Rubicon, Maf1, Atxn7, CG15399, nsl1, Acyp2, kay, CG32816, pyd, udd, Cul4, ph-p, sty, Lmpt, Ntan1, CG7900, ttk, prtp, esg,
DIP-epsilon, CG13982, ci, Ste:CG33247, Ste:CG33243, Ste:CG33239, Ste:CG33237, arr, nuf, eya, JYalpha, CG33453, Mitf, Fili, svp, CG44037, lolal, Pcd, CG34296, Cyp309a1, Exn, CG3520, HmgZ, yin, Ste:CG33236,
CG2930, Mapmodulin, sv, CG4766, RhoGAP18B, cindr, Bcat, C1GalTA, CG31183, stg, CG45544, CG7458, Snoo, CG7231, ush, tun, His1:CG33813, His1:CG31617, CG8249, Hers, unpg, Dll, Aldh, dve, Ste:CG33238,
CG33640, CG13204, Ste:CG33246, Nup50, Asap, CG6847, Vps33B, Fur1, sgl, Hr39, CG31626, pnr, betaTub60D, CG5390, CG4968, firl, CG12054, Hr38, Myd88, Axs, tay, lz, ara, His4:CG33909, His4:CG33905,
His4:CG33903, His4:CG33901, His4:CG33889, His4:CG33887, His4:CG33885, His4:CG33883, His4:CG31611, His3:CG33866, His3:CG33863, His3:CG33860, His3:CG33857, His3:CG33854, His3:CG33851, His3:CG33848, His3:CG33845, His3:CG33842, His3:CG33839, His3:CG33836, His3:CG33833, His3:CG33830, His3:CG33827, His3:CG33824, His3:CG33821, His3:CG33818, His3:CG33815,
His3:CG33812, His3:CG33809, His3:CG33806, His3:CG33803, His3:CG31613, CG18545, mtgo, Sod2, Eip74EF, CG7991, Arp53D, png, bin3, CG32486, His1:CG33864, His1:CG33849, His1:CG33846, His1:CG33843, His1:CG33840, His1:CG33837, His1:CG33801, SCaMC, CG11360, peb, rho,
bbg, Tgi, CG15482, CDase, Pdp1, CG31406, CG34136, CG10433, ftz-f1, Pepck1, Mob2, CG45087, spen, CG33635, CG11629, upd2, Cys, CG8066, chinmo, CG9896, CG31816, CG10348, sob, fok, Pez,
Pdcd4, NetA, Cpr, CG45428, CG11226, Ip6k, Ranbp21, Elys, Rsbp15, Pfk, CYLD, CG4860, tara, ro, T48, ph-d, wit, mRpL2, bark, FoxK, CG9932, CG15599, E(spl)mbeta-HLH, CG45491, CG45489,
cbt, CG1628, CG15279, aop, cwo, tws, ct, Tob, Hsp70Ab, Hsp70Aa, CG6006, CG44774, rut, PolrMT, larp, Sin3A, LpR2, CG6106, CG5455, CG30349, CG14339, CCT8, fd102C, His1:CG33804, pHCl-1,
Reph, croc, gsb-n, MFS9, His2B:CG33904, His2B:CG33898, His2B:CG33896, His2B:CG33894, His2B:CG33892, His2B:CG33890, His2B:CG33868, AGO1, dmrt99B, CG16758, CG42327, pyr, ptc, Tet, InR, Eip75B, Tep4, CLIP-190, CG17544, Bsg, CG5953,
CG8155, Remo, Arf6, e(y)3, Rcd-1, CG42741, fab1, CG33981, Tmtc1, simj, Sec13, ATPsynCF6, nolo, spir, orion, Moe, mask, p130CAS
